microRNA set: GO0048771 tissue remodeling
Species: Mus musculus
Database: miEAA, miRWalk GO mature

microRNAs (7):
- mmu-mir-132
- mmu-miR-132-3p
- mmu-miR-204-5p
- mmu-miR-212-3p
- mmu-miR-24-3p
- mmu-miR-320-3p
- mmu-miR-324-3p
